Organism: Rattus norvegicus
Source: Alliance of Genome Resources disease annotations
Evidence codes: IEA electronic annotation

Associated genes (1):
- Tgfb1 (transforming growth factor, beta 1): implicated via orthology, IEA based on TGFB1 (Hsa)

Disease: Camurati-Engelmann disease 1
An osteosclerosis characterized by the cortical thickening of the diaphyses of the long bones that has material basis in domain-specific heterozygous mutations in the transforming growth factor-beta-1 gene (TGFB1) on chromosome 19q13.
Identifier: DOID:0061229
Synonyms: CAEND1
Parent terms: is a autosomal dominant disease; is a Camurati-Engelmann disease
